Organism: Caenorhabditis elegans
Source: WormBase anatomy annotations

Genes expressed here (5):
- ceh-37 (Homeobox domain-containing protein;Homeobox protein ceh-37): WBPaper00046864
- egl-18 (Putative transcription factor egl-18): WBPaper00004833
- elt-6 (Transcription factor elt-6): WBPaper00004833
- hcp-3 (Histone H3-like centromeric protein hcp-3): uncertain, WBPaper00005281
- nhr-2 (Nuclear hormone receptor family member nhr-2): WBPaper00040986 | uncertain, WBPaper00002779

Genes expressed here: WBPaper00040986 (15):
- sea-1 (T-box transcription factor 18)
- sdz-28 (BTB domain-containing protein)
- hmg-11 (HMG)
- B0310.2 (C2H2-type domain-containing protein;Putative zinc finger protein B0310.2)
- tbx-11 (Putative T-box protein 11)
- aptf-4 (Transcription factor aptf-4)
- hnd-1 (Hand transcription factor 1)
- tbx-8 (T-box transcription factor tbx-8)
- egl-27 (Egg-laying defective protein 27;GATA-type domain-containing protein)
- his-72 (Histone H3.3 type 2)
- tbx-38 (T-box protein 38)
- lsy-27 (Zinc finger protein lsy-27)
- hsp-3 (Heat shock 70 kDa protein C)
- F38C2.7 (C3H1-type domain-containing protein)
- tbx-37 (T-box protein 37)

Structure: ABarpaa
embryonic cell
Identifier: WBbt:0006276
Parent terms: is a embryonic cell
